# hypogonadotropic hypogonadism 3 with or without anosmia

Organism: Mus musculus
Source: Alliance of Genome Resources disease annotations
Evidence codes: IEA electronic annotation

A hypogonadotropic hypogonadism that has material basis in heterozygous mutation in the PROKR2 gene on chromosome 20p12, sometimes in association with mutation in another gene.

Associated genes (1):
- Prokr2 (prokineticin receptor 2): implicated via orthology, IEA based on PROKR2 (Hsa)

Identifier: DOID:0090092
Synonyms: HH3; PROKR2-RELATED CONDITION; PROKR2-RELATED DISORDERS
Parent terms: is a autosomal dominant disease; is a Kallmann syndrome
